Organism: Homo sapiens
Source: Harmonizome
Gene-disease associations curated from genetic association studies

## obesity; weight gain; weight loss
disease cluster belonging to disease group metabolic (Genetic Association Database)
Genes: IL6, PPARG

## dermatitis and eczema; ige levels
disease cluster belonging to disease group immune (Genetic Association Database)
Genes: CMA1

## premature coronary artery disease and familial hypoalphalipoproteinemia
disease cluster belonging to disease group cardiovascular (Genetic Association Database)
Genes: APOA1

## oral squamous cell cancer
disease cluster belonging to disease group cancer (Genetic Association Database)
Genes: CTLA4

## inflammation; pre-eclampsia
disease cluster belonging to disease group reproduction (Genetic Association Database)
Genes: SELENOS

## arthritis; cardiovascular diseases
disease cluster belonging to disease group cardiovascular (Genetic Association Database)
Genes: CCL21

## preeclampsia; hypertension, gestational
disease cluster belonging to disease group reproduction (Genetic Association Database)
Genes: F5, ITGA2, MTHFR, SERPINE1

## intestinal neoplasms; stomach neoplasms
disease cluster belonging to disease group cancer (Genetic Association Database)
Genes: KLF6, NTHL1, RUNX3

## complications after major abdominal operations
disease cluster belonging to disease group other (Genetic Association Database)
Genes: LTA

## alpha-thalassemia; beta-thalassemia
disease cluster belonging to disease group hematological (Genetic Association Database)
Genes: BCL11A, HBA1, HBA2, HBB, HBS1L, MYB

## pulmonary embolism; pulmonary embolisms
disease cluster belonging to disease group cardiovascular (Genetic Association Database)
Genes: ACE, F2, F5, MTHFR

## atherosclerosis; hypertension, renovascular; renal artery obstruction
disease cluster belonging to disease group cardiovascular (Genetic Association Database)
Genes: NPPB

## arthritis, rheumatoid; celiac disease; diabetes mellitus, insulin-dependent; diabetes mellitus, type 1; rheumatoid arthritis
disease cluster belonging to disease group immune (Genetic Association Database)
Genes: FCGR2A, FCGR3A

## body mass; insulin; lipids; left ventricular hypertrophy; glucose; blood pressure, arterial; metabolic syndrome
disease cluster belonging to disease group metabolic (Genetic Association Database)
Genes: PPARGC1A

## glomerulonephritis; kidney failure; kidney; failure
disease cluster belonging to disease group renal (Genetic Association Database)
Genes: IL6

## ykl-40 levels ; asthma ; lung function
disease cluster belonging to disease group immune (Genetic Association Database)
Genes: CHI3L1

## apoplexy; hyperhomocysteinemia; stroke; thrombophilia
disease cluster belonging to disease group cardiovascular (Genetic Association Database)
Genes: MTHFR

## myocardial infarction; folate; homocysteine
disease cluster belonging to disease group cardiovascular (Genetic Association Database)
Genes: MTHFR, MTR

## hematologic diseases; neutropenia; thrombocytopenia
disease cluster belonging to disease group hematological (Genetic Association Database)
Genes: CYP2C19, CYP2C9

## thrombocythemia, essential; thrombophilia; thrombosis
disease cluster belonging to disease group unknown (Genetic Association Database)
Genes: JAK2

## malaria; schistosomiasis
disease cluster belonging to disease group infection (Genetic Association Database)
Genes: HLA-DRB5, IL13, TNF

## plasma il6 levels
disease cluster belonging to disease group other (Genetic Association Database)
Genes: IL6

## coronary disease; coronary heart disease; graft vs host disease
disease cluster belonging to disease group cardiovascular (Genetic Association Database)
Genes: TGFB1

## angina pectoris; coronary artery disease
disease cluster belonging to disease group cardiovascular (Genetic Association Database)
Genes: ACE

## alzheimer disease; alzheimer's disease; dementia; dementia, vascular; neurodegenerative diseases
disease cluster belonging to disease group neurological (Genetic Association Database)
Genes: APOE

## body mass; diabetes, type 2; insulin; glucose; body fat
disease cluster belonging to disease group metabolic (Genetic Association Database)
Genes: ADIPOQ

## anti-glomerular basement membrane disease
A hypersensitivity reaction type II disease that is characterized by glomerulonephritis located_in kidney and hemorrhaging located_in lung. (Human Disease Ontology, DOID_9808)
Genes: HLA-DRB1

## postoperative complications; thrombosis
disease cluster belonging to disease group unknown (Genetic Association Database)
Genes: F5, MTHFR

## pancreatitis; pancreatitis, alcoholic
disease cluster belonging to disease group infection (Genetic Association Database)
Genes: CFTR

## intracranial arteriosclerosis; stroke
disease cluster belonging to disease group cardiovascular (Genetic Association Database)
Genes: AGT, CYBA


Collection: GAD Gene-Disease Associations
